microRNA set: AC027612.6
Species: Homo sapiens
Database: miEAA, NPInter mature

microRNAs (9):
- hsa-miR-129-2-3p
- hsa-miR-129-5p
- hsa-miR-136-3p
- hsa-miR-185-3p
- hsa-miR-202-3p
- hsa-miR-370-3p
- hsa-miR-4306
- hsa-miR-4644
- hsa-miR-6893-3p
